Organism: Drosophila melanogaster
Source: Alliance of Genome Resources disease annotations
Evidence codes: IEA electronic annotation

Associated genes (1):
- Cont (Contactin): implicated via orthology, IEA based on CNTN2 (Hsa)

Disease: familial adult myoclonic epilepsy 5
A familial adult myoclonic epilepsy characterized by onset of seizures in adolescence, followed by the development of cortical myoclonic tremor that has material basis in homozygous or compound heterozygous mutation in the CNTN2 gene on chromosome 1q32.1.
Identifier: DOID:0111691
Synonyms: early-onset epilepsy 5 with or without developmental delay; FAME5; familial cortical myoclonic tremor and epilepsy 5; familial cortical myoclonic tremor with epilepsy 5; FCMTE5
Parent terms: is a autosomal recessive disease; is a familial adult myoclonic epilepsy
